# GTPase activity

Organism: Caenorhabditis elegans
Source: Gene Ontology annotations
Aspect: molecular function
Evidence codes: EXP inferred from experiment; IBA biological aspect of ancestor; IDA direct assay; IEA electronic annotation; ISS sequence or structural similarity; NAS non-traceable author statement; TAS traceable author statement

Catalysis of the reaction: GTP + H2O = GDP + H+ + phosphate.

Genes annotated directly (30):
- rab-11.1 (Ras-related protein rab-11.1): enables, TAS PMID:10508579; IEA; IBA
- warf-1 (ADP-ribosylation factor 1-like 1): enables, IEA; ISS
- rap-1 (Ras-related protein Rap-1): enables, IEA; ISS; IBA; ISS PMID:15525675
- mig-2 (Ras-related C3 botulinum toxin substrate 1;Signal recognition particle protein): enables, IDA PMID:15814614; IEA; IBA
- ral-1 (small monomeric GTPase): enables, IEA; IBA; ISS PMID:21238927
- arf-1 (ADP-ribosylation factor 1-like 2): enables, IEA; ISS
- ntp-1 (Nucleoside-triphosphatase ntp-1): enables, IDA PMID:15102851
- rab-8 (Ras-related protein Rab-8A): enables, IDA PMID:35604368; IEA; IBA; ISS PMID:11378383
- aex-6 (small monomeric GTPase): enables, IEA; IBA; ISS PMID:16571673
- tba-8 (Tubulin alpha-8 chain): enables, ISS
- arl-6 (ADP-ribosylation factor-like protein 6): enables, IDA PMID:17762880; IEA
- gpa-16 (Guanine nucleotide-binding protein alpha-16 subunit): enables, IEA; ISS PMID:10192394
- rac-2 (Ras-related protein rac-2): enables, IDA PMID:15814614; IEA; IBA
- eef-1A.2 (Elongation factor 1-alpha): enables, IDA PMID:22231398; IEA; IBA
- cdc-42 (Cell division control protein 42 homolog): enables, IDA PMID:15659649; IDA PMID:15814614; IDA PMID:17848508; IDA PMID:26578656; 3 more
- mec-12 (Detyrosinated tubulin alpha-3 chain): enables, ISS
- let-60 (Ras protein let-60): enables, IEA; IBA; ISS PMID:9178006
- eef-1A.1 (Elongation factor 1-alpha): enables, IDA PMID:22231398; IEA; IBA
- dyn-1 (Dynamin): enables, IDA PMID:20016007; IEA; IBA
- rab-3 (Ras-related protein Rab-3): enables, IEA; IBA; ISS PMID:9334382
- evl-20 (ADP-ribosylation factor-like protein 2): enables, TAS PMID:12015966; IEA
- F21D5.7 (Signal recognition particle 54 kDa protein): contributes to, IBA | enables, IEA
- ced-10 (Ras-related protein ced-10): enables, IDA PMID:15814614; IDA PMID:7677998; IEA; IBA
- goa-1 (Guanine nucleotide-binding protein G(o) subunit alpha): enables, IDA PMID:10950865; IDA PMID:15479638; IDA PMID:18984596; IDA PMID:26659249; 1 more
- rho-1 (Ras-like GTP-binding protein rhoA): enables, IDA PMID:17848508; IDA PMID:26578656; IEA; IBA
- gpa-11 (Guanine nucleotide-binding protein alpha-11 subunit): enables, IEA; ISS PMID:10192394
- tba-2 (Tubulin alpha-2 chain): enables, ISS
- rab-5 (small monomeric GTPase): enables, IDA PMID:20462958; IEA; IBA
- rab-10 (Ras-related protein Rab-10): enables, EXP PMID:26633194; IEA
- rab-7 (Ras-related protein Rab-7a): enables, IDA PMID:17762880; IDA PMID:20462958; IEA

Genes annotated directly: enables, IEA (53):
- gpa-3 (Guanine nucleotide-binding protein alpha-3 subunit)
- Y52B11A.4 (GTP-binding protein GEM)
- gsa-1 (Guanine nucleotide-binding protein G(s) subunit alpha)
- gpa-13 (Guanine nucleotide-binding protein alpha-13 subunit)
- gpa-10 (Guanine nucleotide-binding protein alpha-10 subunit)
- gpa-12 (Guanine nucleotide-binding protein alpha-12 subunit)
- mtcu-1 (TrmE-type G domain-containing protein)
- rme-1 (Dynamin-type G domain-containing protein)
- eif-2gamma (protein-synthesizing GTPase)
- F46B6.6 (Tr-type G domain-containing protein)
- arl-1 (ADP-ribosylation factor-like protein 1)
- tbb-2 (Tubulin beta-2 chain)
- gpa-7 (Guanine nucleotide-binding protein alpha-7 subunit)
- arl-13 (ADP-ribosylation factor-like protein 13B)
- efsc-1 (Tr-type G domain-containing protein)
- tbb-6 (Tubulin beta chain)
- F08G12.1 (Rab-like protein 6)
- gpa-9 (Guanine nucleotide-binding protein alpha-9 subunit)
- arl-3 (ADP-ribosylation factor-like protein 3)
- arl-8 (ADP-ribosylation factor-like protein 8B)
- gpa-18 (G Protein, Alpha subunit)
- F46B6.4 (Hflx-type G domain-containing protein)
- kbrl-1 (NF-kappa-B inhibitor-interacting Ras-like protein)
- tbb-4 (Tubulin beta-4 chain)
- ben-1 (Tubulin beta chain)
- arc-1 (E3 ubiquitin-protein ligase arc-1)
- mec-7 (Tubulin beta-1 chain)
- gpa-14 (Guanine nucleotide-binding protein alpha-14 subunit)
- gpa-4 (Guanine nucleotide-binding protein alpha-4 subunit)
- Y71F9AR.2 (small monomeric GTPase)
- ZK1236.1 (Translation factor GUF1 homolog, mitochondrial)
- ngp-1 (Nucleolar GTP-binding protein 2)
- gpa-17 (G Protein, Alpha subunit)
- arl-5 (ADP-ribosylation factor-like protein 5)
- odr-3 (Guanine nucleotide-binding protein alpha-17 subunit)
- gpa-6 (Guanine nucleotide-binding protein alpha-6 subunit)
- gpa-8 (Guanine nucleotide-binding protein alpha-8 subunit)
- C52B11.5 (NF-kappa-B inhibitor-interacting Ras-like protein 1)
- slfl-5 (Tr-type G domain-containing protein)
- T28D6.6 (Developmentally-regulated GTP-binding protein 1;OBG-type G domain-containing protein)
- cgp-1 (GTP-binding protein cgp-1;GTP_EFTU_D3 domain-containing protein)
- gpa-5 (Guanine nucleotide-binding protein alpha-5 subunit)
- tbb-1 (Tubulin beta chain)
- arf-5 (ADP-ribosylation factor)
- W04C9.5 (GTP-binding protein)
- gpa-2 (Guanine nucleotide-binding protein alpha-2 subunit)
- tufm-2 (protein-synthesizing GTPase)
- iffb-1 (Eukaryotic translation initiation factor 5B)
- gpa-15 (Guanine nucleotide-binding protein alpha-15 subunit)
- gpa-1 (Guanine nucleotide-binding protein alpha-1 subunit)
- F20D6.8 (GTP-binding protein Rheb)
- C02F5.3 (putative GTP-binding protein C02F5.3)
- arf-6 (ADP-ribosylation factor 6)

Genes annotated directly: enables, IEA; IBA (49):
atln-2 C26E6.12 C53H9.2 C56E6.2 chw-1 cnt-2 crp-1 D1081.4 drn-1 eat-3 eftu-2 erfa-3 F38A1.8 glo-1 hbs-1 K10C3.5 M01E5.2 miro-1 mmaa-1 rab-1 rab-11.2 rab-14 rab-19 rab-21 rab-28
rab-30 rab-33 rab-35 rab-37 rab-39 rab-6.1 rab-6.2 rabr-1 rabr-2 rabr-3 rabr-4 ran-1 rap-2 rap-3 ras-1 ras-2 rsef-1 ssr-2 T26C12.3 unc-108 Y119D3B.14 Y54E10BR.2 Y71H2AM.12 ZK669.5

Genes annotated directly: enables, IEA; ISS; IBA (8):
- drp-1 (Dynamin-1-like protein drp-1)
- eef-2 (Elongation factor 2)
- fzo-1 (Transmembrane GTPase fzo-1)
- gfm-1 (Elongation factor G, mitochondrial)
- gop-2 (GPN-loop GTPase 1)
- rab-18 (Ras-related protein Rab-18)
- rheb-1 (GTP-binding protein Rheb homolog 1)
- sar-1 (Small COPII coat GTPase SAR1)

Genes annotated directly: enables, IBA (10):
- C18B2.5 (G domain-containing protein)
- D1081.12 (Exported protein)
- ifta-2 (Intraflagellar transport associated protein 2)
- nog-1 (Nucleolar GTP-binding protein 1)
- raga-1 (GTP-binding protein)
- ragc-1 (Ras-related GTP-binding protein C)
- tag-151 (Pre-rRNA-processing protein TSR1 homolog)
- unc-59 (Septin)
- unc-61 (Septin;Septin-type G domain-containing protein)
- Y61A9LA.10 (Bms1-type G domain-containing protein)

Genes annotated directly: enables, IBA; IEA (4):
B0207.6, mtg-1, gex-4, Y116A8C.10

Complexes and other annotated entities (1):
- Signal recognition particle: enables, NAS PMID:40377270

Further genes annotated to more specific terms (1):
gpc-1

Identifier: GO:0003924
Parent terms: is a ribonucleoside triphosphate phosphatase activity
Child terms with annotated genes: G protein activity (44)
